Set: integral component of plasma membrane
Species: Homo sapiens
Database: Harmonizome dataset COMPARTMENTS Text-mining Protein Localization Evidence Scores
Description: The component of the plasma membrane consisting of gene products and protein complexes that have some part that penetrates at least one leaflet of the membrane bilayer. This component includes gene products that are buried in the bilayer with no exposure outside the bilayer. (Gene Ontology, GO_0005887)
Set type: cellular component
Association: protein-cellular component associations from automated text-mining of biomedical literature
Measurement: association by text-mining

Genes (1640):
BMPR2 CD59 FN1 DECR1 KCNJ11 SEBOX BMP4 BMPR1A NOX1 ABCC8 BMP2 ITGA4 NOX4 C5AR1 NOG BMPR1B CD55 CYBA ITGA2 BMP7 MADCAM1 ITGA5 VCAM1 TGFB1 NOX5
ITGA6 KCNJ8 PIGA CD4 SMAD5 BMP6 CFP AKT1 CYBB NOX3 CD46 RAC1 TRAC RAC3 INS CDSN CR1 PRF1 SPP1 ACVR1 SMAD4 ICAM1 DUOX1 CD44 SELL
LAMB2 C9 ID1 ITGAV SMAD9 ITGA3 KCNJ12 NOXO1 CHRD TGFBR1 SMAD6 NOXA1 NCF1 RAC2 ABCC9 SRC DUOX2 C3 ACVR2A RAG2 IL6 GDF9 TNF CD47 C6
NCF2 ITGAE ITGB3 CFH ITGAM ITGB1 INSR NCF1C LCK BMP15 CD151 ITGA2B C5 MMP9 ID3 CD3G GDF5 THBS1 MMP2 ACVRL1 C8B C7 SMAD2 C4A IL2
ITGAL NOTCH1 SELE BMP5 SELP TGFBR2 PXN C2 FST NOS3 IL1B ITGB4 TNC IL6R SMAD7 VEGFA ITGA1 LGI1 VWF RAG1 SI CD9 FGF2 LCP2 CD3D
SOD2 BMP3 C1R JUN RHO SMAD3 CXCL12 CXCL8 ALPG ALPL ALPP ACVR1B MPO ADORA1 CDH1 VCL ITGB2 PTCRA ACVR2B PTK2 GDF2 RUNX2 ALB CFHR2 COL17A1
CFB GRIA1 C1S TPM3 DNAH8 DUOXA2 IGF1 NOTCH3 CD36 CFHR1 RAPGEF1 TCF3 CD34 SYK CLU CD79A SERPINC1 MSX2 NOTCH4 ERVW-1 CFTR ABCB1 CRP DUOXA1 COL7A1
IL2RA ZNF354B CDC42 CAT PLAU CTDNEP1 PPBP GUCY2C ADAM17 CSF2 ST14 CFI SLC6A7 SERPINE1 NPR1 ICAM2 SHH GRIA4 IBSP KNG1 RBM10 MGAM C8A IL1R1 TMC6
BMP1 TSPAN16 NCF4 CD58 SMURF1 CHRNA4 LHFPL5 PSEN1 SMAD1 STAT3 PDGFB KCNQ1 ID2 FURIN SCARB2 MSX1 TSHR SDC1 TYROBP PTPN11 LAMA2 ADCY2 MICA ZMYND11 BGLAP
ICAM4 CNTNAP2 ILK TCF12 IL7R PTGS2 SCARB1 KCNE1 PTPN3 IL3 IL1RAP CCL2 MMP1 CA12 KDR CD81 IL4 MUC1 FYN PLG LYVE1 FGFR3 TNFSF13B MMP14 MUC4
CCL25 TMPRSS4 ERN1 ADAM10 TSPAN1 HOXA10 MERTK JAK3 NCSTN NCAM1 NPNT SERPING1 ATP4A ATP12A ITGB6 APH1A SMO TMPRSS6 LTF C3AR1 CA9 BST2 CD247 FCN2 ADAM2
BACE1 ITGB7 TMPRSS2 RET ERBB4 CASP3 MAPK3 CD63 EIF3A HPN LGALS3 TARP EPOR ERBB3 TK1 MBL2 PTCH1 OCLN ZFYVE16 LHCGR GHR CA14 TGFB3 GP6 ICAM3
MMP13 PSENEN HM13 CD53 DLX5 APOE ENG TNS1 LAT SCTR TGFB2 CCN2 APP FSHR IL1A TOX4 VAV1 GYPA CASP8 CA5A ELANE TAB1 PTS FASLG KL
ADRB2 CD79B TNFRSF1A TMC1 HJV CA5B OR10A4 SPINT1 MGAT5 HRAS CA6 NID1 HOXD3 AMHR2 RRAS EGFR F3 PDPN ITGA11 KCNJ2 FGFR1 EDN1 IHH ABCC1 NEO1
CASP9 FGFR2 PLN ACAN CA8 CXCL16 SOX9 TP53 AQP1 LAT2 CCR5 CA7 CA2 TMEFF2 ACE TMPRSS3 FXYD1 TNFRSF1B SDC4 TFRC RGCC RAP1A TJP1 HTR3A TNFRSF13C
NRP1 ANK1 CDC42SE1 NFKBIA NGFR CA13 CD37 DMD SCN4A PXDN ITGB8 PHYH IL7 IFITM1 HBEGF CAV1 KLRC3 PTEN SLC2A1 HGFAC ITGA7 HLA-B CORIN SDC2 FLVCR2
MET RAMP1 GNRHR KIT CD69 PRNP ATP11A COL4A3 HLA-A ADGRE5 ANO6 ATF6 CDCP1 GLUD1 SLC4A1 KCNE2 ABCG2 NRG1 KCNA2 ADCY10 JAK2 NODAL SPART LYN MC4R
CRIM1 SCN8A SCN3A KCP RASGRP1 GYPE LAMA4 MAPK14 NIPA1 FOS CANX CA3 P2RX2 SLC6A4 PAG1 CDKN1A ITGA9 IRS1 RPSA NPPA TIMP2 MMP3 CALCRL EFNB1 HAMP
NGF IRAK4 ERBB2 IL13RA1 THBS2 SEMA4D CA4 VAV3 FGF1 LAMA3 FCN3 CREG1 GYPC CAMLG ADAM9 PRLR IFITM3 FGF8 GET3 FGFR4 KLRK1 SCN5A KCNE3 PTPRA CYP2J2
CXCR6 PSEN2 GJA1 SP7 GCK FSTL1 CEACAM1 JUP IGFBP1 KCNMA1 PLCG2 CLEC2B ASIC1 CA1 CTH TNFSF10 PTPRZ1 FCER1G ATP7A NRK IGF1R FXYD3 ZHX2 SDC3 BHLHE22
OPRM1 BCR ELAPOR2 TYRO3 CMTM5 P2RX4 FCGR2B GNA11 RYR1 SEMA6A KCNH2 CD19 EIF2AK3 GNA15 MASP2 TMC2 C1QB CRK MPL LRIG1 EFNB2 CD5 EPB41 IL13 JAK1
GREM1 CFHR5 IL18BP BMP8B MUC16 CLDN1 CLPTM1L BMPER SOST CHRNB2 DSCAM LRRTM2 MYD88 PKD1 CLDN7 PLXNB1 FGF23 IFITM5 IFNAR2 PTPRF NOTCH2 ANO2 PMP22 STX1A MFGE8
SLC11A1 SLC11A2 NISCH PTH KLRA1P HEY1 CLEC10A SEC61A1 LAPTM4B TIMP1 BACE2 FXYD4 MASP1 LDLR DPP4 JAG1 MNX1 F2 TLR4 GRB2 TSPAN8 THY1 NPR3 ABCB4 RAMP2
DSG1 BCL2L1 TRHR MSN PARP1 SPIB ADAM15 C5AR2 CFHR3 NOTCH2NLA ABCC3 FZD1 SLC26A2 TNFRSF13B OCSTAMP CSF1R NRP2 GSTA1 CLEC3A SLC37A1 LRP6 FOLH1 KCNC1 GSTA4 COL13A1
IGBP1 ESAM PAK1 CXCL9 LPAR3 ATRN LEP SLC6A1 ANXA5 GSTA3 GLI1 ANO1 LRP2 GSTA2 PTPRB KLB ACVR1C SLC3A2 HBA1 TXN BNIP3 WFS1 RAB25 EZR KCNJ3
ROS1 RDX LRRTM3 ADGRE2 PPARG HBA2 CCND1 ZBTB2 BCL11B TF CD82 HGF KLRC1 CALCR DLL1 IL18 SELPLG CALCA HADH IRS2 KREMEN1 DPP6 RBPJ CLDN4 CD276
EGR3 CSK FLT1 STEAP1 HACD1 CX3CL1 SLC26A5 SLC3A1 FLT3 TMPRSS11E GP2 ABCC6 IL18RAP ADRA1B DSG3 STT3A LFNG ARHGAP35 PTPRS ACKR1 PTPRN IFNLR1 EMB PTPRJ GDF10
AIFM1 FLRT3 SORL1 NDST3 GPER1 CD72 CTNNB1 CTLA4 SLC24A1 CXADR IGHV3-30 PCDH11Y RYK B2M ROBO1 TACR2 BCL2 PLCG1 MC1R CBL PLXNA2 MC2R AVPR2 PIGR CHRNA2
CREB3L3 PCDH11X RHAG FZD2 KCNE5 MIA ANO3 GJB2 TLR2 CX3CR1 TEK EDNRA TGFBI P2RX1 NPTN IFNAR1 GJC1 HLA-C PYCARD FCGR3A SLC26A6 IFNL3 TMPRSS15 CLDN5 LRP5
MGAT3 CD3E RHD ANPEP CNR1 COL18A1 IVL TPT1 ZNRF3 CIB1 RAMP3 OSM PTPN1 FCGR2A CD40LG SLC16A2 TAL1 RUNX3 ENSA FMOD RHCE EPCAM PRSS8 MUC13 F11R
POPDC1 PAM CSN1S1 CD27 M6PR PTHLH PSMC6 DAG1 SEMA4C ADAM8 TENM1 SLC29A1 GDPD5 PKN1 CSF3R CEMIP2 AVP TM4SF5 NPPC AXL LAMP1 SPARC TMX1 GDNF STIM1
CLN3 PTPRM LINGO1 CXCR4 CD300LF PTPRCAP NHERF1 AGER SLC4A3 DNTT GP9 SLC8A1 SLC19A1 CCKBR NPHS1 POMC LRRN1 CHRM3 KIR2DS4 ANGPT1 BAX GPNMB LRRTM1 CLN8 TNFSF13
GJB1 LMAN1 IRAK1 CD33 IL15 TMEFF1 PDGFRB IGF2R CLEC5A GNRH1 PTPN12 CSF1 UPK1B TRPV1 BEST1 SIRPA GRM1 SORT1 MRAP SFTPC XBP1 TMPRSS11D MUC12 INSL3 SEMA3A
ASIC2 CNIH2 CD22 TLR9 DLK1 L1CAM KLRC2 KCNQ2 CRB1 P2RX7 LIMK1 KRAS SLC46A1 PLXNA4 ADAM28 CD7 MME MTOR TMPRSS9 MUSK CCR9 LEPR HSF4 NSF DRD2
IFNA1 TACR1 ATP7B PDE5A CTSK CCKAR CDH2 CD2 CD70 VKORC1 KREMEN2 FBN1 SLITRK6 TREM1 GRIA2 SLC31A1 PMEPA1 PROM1 SPPL2A TAC1 PLXNA1 AQP2 ADGRE3 TLR3 PKD2
CDH5 ARHGDIA SLC26A4 UPK3A PRKN CD40 CCR2 FCRL1 CR2 PIK3CD ATP2A1 SAMD1 LRIG3 IL5 TRAF6 DNER TENM4 TAP1 ORAI1 APLP2 SLCO2A1 CD48 PLXDC1 CLDN3 OXTR
AQP3 RGS9BP TSPAN7 GPHRB GPHRA CREB3L4 PLP1 PTAFR ADM EPHB4 LYZ GLB1 RER1 FERMT3 LIFR LPAR2 CD80 GLRA1 AREG TLR1 ITM2B CLTRN KCNA1 PRL PTPRK
MBTPS1 TJP2 KCNV1 CCR1 TRDN CALR TAPBP ANO4 STAT6 CCN1 SLCO1B1 DYSF CXCR1 NMBR SLC26A3 SLN CACNA1E AQP4 STEAP4 MIR21 TNFSF8 TRH STEAP3 PTK7 PTPRH
FKBP1A CLEC1B ATP6AP2 MUC17 CLRN1 ALK CD209 FCRL3 PTPRD CHRNA1 ADAM22 SEMA6B SLC40A1 RXFP2 MPZ ABCA9 SLC13A1 DCN SOCS3 DGKQ MOG DSC3 KCNA4 SIGLEC7 RHCG
TMED10 EDNRB VIPR1 LRIG2 PLA2G1B KITLG MARVELD2 COLQ DDR1 SOX3 KCNE4 HCN1 ANO5 ST6GALNAC3 FADD CLPS PTPRC ARF3 GNGT1 CKLF NRXN1 RPN1 DSG2 MEGF10 HCN2
SEMA5A ACE2 SST CSPG5 PTPN6 NRG2 PTPRU LPAR1 LTK ZP2 TJP3 TLR7 HPX CSN3 LILRA6 THBD GALNT15 LAPTM5 ANGPT2 MAN1B1 TNFRSF12A NECTIN1 GPX1 UNC5A RTN4R
B4GALT6 OPRL1 NNT ADGRB2 KLRD1 SLC13A2 CRHR1 HAS1 FRRS1 SPTB GPR34 FLNA CLIC1 ABCG4 EDA TFF3 SLC34A1 FCGR1A GAS6 BSG KLRC4 TRPA1 TRPM8 TLN1 CEACAM6
KLRB1 FCN1 FXYD2 NPC1 DMRTA1 ANKH BMP10 MRC1 PROCR CSF2RA DCSTAMP VEZT RHBG PDLIM7 IFNL2 PALS1 SYT1 LBR SLC25A17 MAG B3GNT6 KCNB1 PTGIR CACNA1S DSP
ADAM12 FPR1 TMPRSS5 YME1L1 CEBPZ KIR3DL2 P2RX3 SPN SIGLEC8 NTS P4HB MGAT1 PCNA VANGL2 PROS2P BTC CCR7 ANO9 CD68 RIC3 FPR2 SHE TRPV3 SLC19A2 CXCR2
SCNN1G SLC16A7 ESR1 PLAT LAG3 DNM2 ADAMTS13 CCK GOLPH3 NTN1 SLC4A2 FZD4 SEMA6D ITGA8 DKK1 GRP STAT1 TRPV5 NTRK1 HCN4 MICB TRPV4 PRSS36 VIP SCNN1A
CNMD WARS1 CHST8 IL10 TM4SF1 ADGRE1 CSMD1 CD300E IGFBP2 PLXND1 VAV2 SCAP HIF1A RXFP1 XIAP EPHB2 ACP3 GCGR CD93 CLPTM1 NUMB CYB5A GCG FLRT2 COMP
MEGF11 SLC10A2 CRB2 CLCA1 TM9SF3 EPHA1 NDST4 CAMP SLC6A2 TMBIM6 GJA4 ENPP1 NRG4 MUC2 B4GALNT1 SPP2 PTPRG HSPA4 CD86 CASR TACR3 CALM3 SLC4A4 AGPAT4 TSPO
CALM2 CALM1 MMP10 CCL3 UNC5B TYR TGOLN2 AK7 KCNJ1 CD38 THPO TMLHE CREB3L2 SLC39A4 SLC1A5 EMD SAR1A RAET1G FGF19 GRINA TMPRSS13 ADAM11 REN NRTN LAPTM4A
ADRB1 ITM2C CRYZ UPK1A ZP3 F2R MMP25 MIP GHRL PCSK6 MAVS PODXL NPTXR FCER1A LGR4 G6PC1 NDUFA1 PTN CARS1 PSPN PEAR1 VAPA ABCA6 KIRREL1 TPTE2
CLEC4A RNF43 SLC25A3 SLC35A1 EREG LPO ZFYVE9 KIR2DL2 GPR61 TRPM5 ADAM23 TMEM98 AOC3 ADRA2A TMPRSS7 SSPN DCC NPR2 CLCA2 TPTE TYK2 CD84 NLGN1 CLDN16 ADRA1A
TAS2R1 TPSG1 NTSR1 LRRC8A SLCO2B1 PIEZO2 AIG1 EMP1 NRCAM BDNF SLAMF1 SLC1A3 CLEC4M CASQ2 AQP10 MBP IL4R GNLY SLC67A1 UPK2 CD8B CTNND1 CASP7 SLC16A3 ABCA1
HLA-E HMGA1 MFHAS1 DGKA LTA WNK1 RPA3 GPR39 STRA6 PCSK7 ABCA8 ALCAM CHRM2 ENPP2 MST1 ENPP3 NPS EMP3 HRH1 GLP1R LETM1 IGF2 CSPG4 PLAUR TM9SF1
PLXNB3 RTN4 MSH6 RHBDL1 SLC2A10 LGI4 CSMD2 GALR3 ABCC4 GALR1 GCC2 NRG3 CD99 THUMPD1 KCNN4 PGRMC1 CNGA3 HEPH FITM2 TFR2 LTB4R ZP4 GRM2 TMEM144 CLN6
HRH3 CLN5 RHBDD1 RAET1E CPD GNAQ DDR2 ADGRB1 LAP3 OPALIN ASPN KIRREL3 CASQ1 STK4 SYT2 SPINT2 HGSNAT EPHB3 TRAF3 PKHD1 WNT3A CTU2 FCRLA GJB3 UBL4A
CELSR1 PTPRO FAP PKD2L2 PLXNC1 GRPR CREB1 SLC27A1 A4GALT TMC8 ZP1 MCTP2 CABP7 SLC20A1 PRRT2 ADORA2A ROBO4 ACOT7 WNT2 TLR10 HFE TLR5 NPC1L1 LMTK2 SLC5A2
GGCX SHISA9 SGCA HTR3B KIR3DL1 CGN FXYD7 PRKD3 ABCA4 GP5 ENTPD2 SUCLG2 PSMA7 MS4A3 USH2A TIMP3 TMX3 MFRP UNC93B1 ENTPD1 PRAF2 GNRH2 PIGM BEST2 AQP5
SLC5A5 CACNA1G PRIMA1 ANO8 LY9 APBB1 PLPP3 PDXP FES TBXA2R FITM1 COL25A1 TIE1 FZD8 PMEL CD1E TMEM127 CLEC2D SLC25A1 CKAP4 MRPS7 IGSF9 CELSR3 KCNQ3 MC3R
OGDH SLCO1C1 STAC CEACAM8 CSMD3 MPZL1 PTPRR ADGRL1 OR8B8 OTOP3 OTOP2 OR10A5 OR5P2 OR8D1 OR8D2 RNASEH2A SIT1 BAMBI DPP10 ICAM5 GHRH GRIN2A NCR1 FGF21 MUC3A
PNPLA6 SPPL2B DGAT2 PRP4K AQP7 MCOLN1 LAX1 VAMP2 BANF1 LRRC19 CADM1 NFASC WNT1 F7 SEMA4A PKD2L1 SLC7A9 ASGR2 FGFRL1 GET1 EPO TLK1 JAG2 LAYN SLC13A3
ST6GAL1 FCAMR STEAP2 KCNJ5 PTPN13 CDH23 ABCG1 MARVELD3 DPAGT1 ULBP1 EPB41L2 TRPV6 IL17RA CASP2 LY96 BCAP31 SOD1 ENTPD8 ATP2A2 GZMB LST1 ABCC10 CHODL ABCC2 MARK2
MAP4K5 KCNK10 PLXNB2 LRRTM4 GPRC5A ACHE MOSPD3 UCP1 SSTR1 ADGRB3 FUT2 EFNB3 SLC2A14 LGALS7 CMTM3 IYD SEMA4G CHST11 TNFSF11 CD74 SIGLEC14 LAMP2 KIDINS220 SLC39A6 PEX19
IFNGR1 SYP TMEM204 CDH11 CDH13 SLC37A4 NETO1 TNFRSF17 HTR1B SPPL3 BRS3 OTOF CTSB LRRC32 HLA-DMA HMGCR CATSPER1 ABCB9 BOK VN1R1 CALY F2RL1 SLCO1B3 TOMM40 SYNGR2
ORAI3 BCAM SGCD CD300LD SLC29A4 PTGDS LAIR1 HTR2C AKAP17A GJC3 FIBCD1 PRRG2 SEMA3F DRD3 APEH BIRC5 CLEC6A ASGR1 LGALS4 SEL1L ERN2 SLC22A2 PPA1 RAET1L GRM5
SSTR2 GALNT12 CHPF SIDT1 PLPP5 LRIT3 GZMK GPRC5B SLC16A4 HMBS UQCRFS1 MAL VANGL1 RIGI ST8SIA2 GCC1 LRFN4 LTB SFTPB CMTM2 SIRPB1 MCFD2 TIMD4 ANO10 GPR3
VDAC1 UNC5D CRH SLC13A4 TSPAN33 PYY CNGB3 SELENOK MMP7 SERPINH1 CCR3 AMIGO1 EDN3 KCNK4 SLC7A11 VEGFC ACKR5 DNAJC1 CD300LB FAM168A FLRT1 DISP1 SLC10A7 GUCA1B KCNK18
TMC3 SLC2A2 CD6 CTSA CYB5R3 TLR8 KCNJ4 ALG10B NLE1 ADAM19 TNFRSF25 FGF7 TRPC3 CD1D GAPT
